dilated cardiomyopathy 2G
Homo sapiens, Rat Genome Database disease ontology annotations

A dilated cardiomyopathy that is characterized by early-onset severe dilated cardiomyopathy that progresses rapidly to heart failure in the neonatal period without evidence of intervening hypertrophy and that has material basis in homozygous or compound heterozygous mutation in the LMOD2 gene on chromosome 7q31.

Identifier: DOID:0081163
Synonyms: CMD2G; LMOD2-RELATED CONDITION
Parent terms: is a autosomal recessive disease; is a dilated cardiomyopathy
Evidence codes: IAGP association of genotype and phenotype

Genes annotated directly (1):
- LMOD2 (leiomodin 2): IAGP from ClinVar; IAGP from OMIM; IAGP from ClinVar PMID:25741868; 1 more
